Organism: Sus scrofa
Source: Gene Ontology annotations
Aspect: biological process
Evidence codes: IBA biological aspect of ancestor; IEA electronic annotation

Genes annotated directly (2):
- YTHDF1 (YTH N6-methyladenosine RNA binding protein F1): involved in, IBA; IEA
- ALKBH5 (alkB homolog 5, RNA demethylase): involved in, IBA; IEA

Genes annotated directly: involved in, IEA (12):
FTO, FXR1, GIGYF2, METTL14, METTL16, NANOS1, NANOS2, PUM1, RIDA, TUT4, YTHDF2, YTHDF3

Further genes annotated to more specific terms (42):
- NOCT (nocturnin)
- CNOT9 (CCR4-NOT transcription complex subunit 9)
- CNOT6 (CCR4-NOT transcription complex subunit 6)
- ZC3H12C (zinc finger CCCH-type containing 12C)
- TRIM71 (tripartite motif containing 71)
- PATL1
- RC3H1 (ring finger and CCCH-type domains 1)
- PABPN1L (PABPN1 like, cytoplasmic)
- GTSF1 (gametocyte specific factor 1)
- DCP2
- TARDBP (TAR DNA binding protein)
- CNOT3 (CCR4-NOT transcription complex subunit 3)
- PAN3 (poly(A) specific ribonuclease subunit PAN3)
- NYNRIN (NYN domain and retroviral integrase containing)
- PNPT1 (polyribonucleotide nucleotidyltransferase 1)
- KHNYN (KH and NYN domain containing)
- ZC3H12B (zinc finger CCCH-type containing 12B)
- SAMD4B (sterile alpha motif domain containing 4B)
- PDE12 (phosphodiesterase 12)
- DCP1B
- ZFP36L1 (ZFP36 ring finger protein like 1)
- UPF1 (UPF1 RNA helicase and ATPase)
- PAN2 (poly(A) specific ribonuclease subunit PAN2)
- CPEB3 (cytoplasmic polyadenylation element binding protein 3)
- CNOT1 (CCR4-NOT transcription complex subunit 1)
- DCPS (decapping enzyme, scavenger)
- ZC3H12D (zinc finger CCCH-type containing 12D)
- PIWIL1 (piwi like RNA-mediated gene silencing 1)
- ZFP36L2 (ZFP36 ring finger protein like 2)
- DCP1A
- PNLDC1 (PARN like ribonuclease domain containing exonuclease 1)
- TUT1 (terminal uridylyl transferase 1, U6 snRNA-specific)
- KLHL17 (kelch like family member 17)
- PARN (poly(A)-specific ribonuclease)
- SPG11 (SPG11 vesicle trafficking associated, spatacsin)
- RC3H2 (ring finger and CCCH-type domains 2)
- PIWIL2 (piwi like RNA-mediated gene silencing 2)
- DND1 (DND microRNA-mediated repression inhibitor 1)
- ZFP36 (ZFP36 ring finger protein)
- DIS3L2 (DIS3 like 3'-5' exoribonuclease 2)
- AGO2 (argonaute RISC catalytic component 2)
- LSM1

GO term: mRNA destabilization
Any process that decreases the stability of an mRNA molecule, making it more vulnerable to degradative processes. Messenger RNA is the intermediate molecule between DNA and protein. It includes UTR and coding sequences. It does not contain introns.
Identifier: GO:0061157
Parent terms: is a negative regulation of gene expression; is a regulation of mRNA stability; is a RNA destabilization; is a positive regulation of mRNA catabolic process
Child terms with annotated genes: nuclear-transcribed mRNA catabolic process, deadenylation-dependent decay (22); miRNA-mediated gene silencing by mRNA destabilization (2); 3'-UTR-mediated mRNA destabilization (15); polyadenylation-dependent mRNA catabolic process (1); piRNA-mediated gene silencing by mRNA destabilization (3); transposable element silencing by mRNA destabilization (2); polyuridylation-dependent mRNA catabolic process (3)
